Disease: Systemic amyloidosis
Species: Homo sapiens
Database: DisGeNET, all sources
UMLS: C0268380
Class: Disease or Syndrome

Score 0.1 to 0.3 (1):
TTR

Score below 0.1, mostly text-mined (20):
APCS, APOA1, B2M, GSN, LYZ, MEFV, TNF, ACHE, APOA2, APOA4, APOE, APP, CALR, CRP, FGA, IGSF3, LECT2, PRNP, SAA1, TRIM21
